positive regulation of protein deacetylation
Mus musculus, Gene Ontology annotations

Any process that increases the rate, frequency, or extent of protein deacetylation, the removal of an acetyl group from a protein amino acid. An acetyl group is CH3CO-, derived from acetic [ethanoic] acid.

Identifier: GO:0090312
Synonyms: positive regulation of protein amino acid deacetylation
Parent terms: is a positive regulation of protein modification process; is a regulation of protein deacetylation
Regulates: positively regulates protein deacetylation
Child terms with annotated genes: positive regulation of tubulin deacetylation (1)
Aspect: biological process
Evidence codes: IDA direct assay; IMP mutant phenotype; ISO sequence orthology; ISS sequence or structural similarity

Genes annotated directly (5):
- Brms1 (breast cancer metastasis-suppressor 1): involved in, ISS; ISO
- Ncor2 (nuclear receptor co-repressor 2): acts upstream of or within, IDA (positively regulates protein deacetylation; has input Hdac3) PMID:17158926
- Ndn (necdin, MAGE family member): acts upstream of or within, IDA PMID:22514318; IMP (occurs in hypothalamus) PMID:22514318
- Nnmt (nicotinamide N-methyltransferase): involved in, IMP PMID:26168293
- Sirt1 (sirtuin 1): involved in, ISO

Further genes annotated to more specific terms (1):
Hdac6
